protease binding
Escherichia coli K-12, Gene Ontology annotations

Binding to a protease or a peptidase.

Identifier: GO:0002020
Parent terms: is a enzyme binding
Aspect: molecular function
Evidence codes: IPI physical interaction

Genes annotated directly (1):
- clpX (ATP-dependent Clp protease ATP-binding subunit ClpX): enables, IPI with clpP PMID:14536075
